Organism: Drosophila melanogaster
Source: Gene Ontology annotations
Aspect: molecular function
Evidence codes: IDA direct assay; IEA electronic annotation; ISS sequence or structural similarity

Genes annotated directly (4):
- GluRIB (Glutamate receptor IB): enables, ISS PMID:10798390
- Ir64a (Ionotropic receptor 64a): contributes to, IDA PMID:23804096
- Ir75a (Ionotropic receptor 75a): contributes to, IDA PMID:21220098
- Ir8a (Ionotropic receptor 8a): contributes to, IDA PMID:21220098; IDA PMID:23804096

Genes annotated directly: enables, IEA (23):
alka, CG6927, CG8916, GluClalpha, Grd, HisCl1, Lcch3, nAChRalpha1, nAChRalpha2, nAChRalpha3, nAChRalpha4, nAChRalpha5, nAChRalpha6, nAChRalpha7, nAChRbeta1, nAChRbeta2, nAChRbeta3, NtR, ort, pHCl-1, pHCl-2, Rdl, SecCl

Further genes annotated to more specific terms (20):
- CG11155 (uncharacterized protein)
- clumsy (clumsy)
- Ekar (Eye-enriched kainate receptor)
- GluRIA (Glutamate receptor IA)
- GluRIIA (Glutamate receptor IIA)
- GluRIIB (Glutamate receptor IIB)
- GluRIIC (Glutamate receptor IIC)
- GluRIID (Glutamate receptor IID)
- GluRIIE (Glutamate receptor IIE)
- Grik (grik)
- Ir21a (Ionotropic receptor 21a)
- Ir25a (Ionotropic receptor 25a)
- Ir75d (Ionotropic receptor 75d)
- Ir76b (Ionotropic receptor 76b)
- Ir84a (Ionotropic receptor 84a)
- Ir92a (Ionotropic receptor 92a)
- Ir93a (Ionotropic receptor 93a)
- KaiR1D (Kainate-type ionotropic glutamate receptor subunit 1D)
- Nmdar1 (NMDA receptor 1)
- Nmdar2 (NMDA receptor 2)

GO term: extracellular ligand-gated monoatomic ion channel activity
Enables the transmembrane transfer of an ion by a channel that opens when a specific extracellular ligand has been bound by the channel complex or one of its constituent parts.
Identifier: GO:0005230
Parent terms: is a ligand-gated monoatomic ion channel activity
Child terms with annotated genes: excitatory extracellular ligand-gated monoatomic ion channel activity (20); transmitter-gated monoatomic ion channel activity (38); extracellular ammonia-gated monoatomic ion channel activity (1); extracellular phenylacetaldehyde-gated monoatomic ion channel activity (2)
